Hepatitis C virus (isolate VAT96): curated Gene Ontology annotations
Source: UniProt-GOA
Evidence codes: ISS sequence or structural similarity

ATP hydrolysis activity (molecular function, GO:0016887)
- Q9QAX1 (Genome polyprotein): enables, ISS

ribonucleoside triphosphate phosphatase activity (molecular function, GO:0017111)
- Q9QAX1: enables, ISS

host cell cytoplasm (cellular component, GO:0030430)
- Q9QAX1: located in, ISS

host cell endoplasmic reticulum membrane (cellular component, GO:0044167)
- Q9QAX1: located in, ISS

host cell lipid droplet (cellular component, GO:0044186)
- Q9QAX1: located in, ISS

host cell mitochondrial membrane (cellular component, GO:0044191)
- Q9QAX1: located in, ISS

host cell mitochondrion (cellular component, GO:0033650)
- Q9QAX1: located in, ISS

host cell nucleus (cellular component, GO:0042025)
- Q9QAX1: located in, ISS

host cell plasma membrane (cellular component, GO:0020002)
- Q9QAX1: located in, ISS
